GO term: positive regulation of fertilization
Species: Mus musculus
Database: Gene Ontology annotations
Description: Any process that activates or increases the frequency, rate or extent of fertilization.
Identifier: GO:1905516
Synonyms: positive regulation of syngamy; up regulation of fertilization; up regulation of syngamy; up-regulation of fertilization; up-regulation of syngamy; upregulation of fertilization
Parent terms: is a regulation of fertilization; is a positive regulation of reproductive process
Regulates: positively regulates fertilization
Aspect: biological process
Evidence codes: IDA direct assay; IMP mutant phenotype; ISO sequence orthology

Genes annotated directly (6):
- Prss37 (serine protease 37): involved in, IMP PMID:23553430
- Cfap69 (cilia and flagella associated protein 69): involved in, IDA PMID:29606301
- Ccdc87 (coiled-coil domain containing 87): involved in, IMP (occurs in sperm) PMID:29733332
- Park7 (Parkinson disease (autosomal recessive, early onset) 7): involved in, ISO
- Lhfpl2 (lipoma HMGIC fusion partner-like 2): involved in, IMP PMID:26964900
- Prdm9 (PR domain containing 9): involved in, IMP PMID:25894966
